Gene list: PMC9514991-41379 2022 1090 MOESM1 ESM.docx-0-ACVR1 ACVR1
Species: Homo sapiens
Database: Enrichr library Rummagene kinases
Study: PMC9514991
Set type: gene sets mined from supplementary tables of open-access papers
Resource: https://rummagene.com/

Genes (46):
PLCB4 IGF1R KDR NCOA2 EPHA3 MAP3K5 CSF3R DDX3X ERRFI1 MUTYH NOTCH3 IPMK FGF19 BCL2L1 GAB2 OR5L1 PTPN1 DYNC1I1 SIN3A ZMYM3 STK11 FLT1 LIFR MGA TFEB
SPRY1 SMO RSPO2 H3C15 GAB4 CHEK2 CCNE1 H3C13 VEGFA ATR OR5L2 RAD51D TRIM28 H3C14 FANCA RHOA ARFRP1 PREX2 PDGFB CDKN1A BRIP1
